GO term: vacuolar proton-transporting V-type ATPase, V1 domain
Species: Schizosaccharomyces pombe
Database: Gene Ontology annotations
Description: The V1 domain of a proton-transporting V-type ATPase found in the vacuolar membrane.
Identifier: GO:0000221
Synonyms: vacuolar hydrogen ion-transporting ATPase V1 domain
Parent terms: is a proton-transporting V-type ATPase, V1 domain; part of vacuolar proton-transporting V-type ATPase complex
Aspect: cellular component
Evidence codes: IBA biological aspect of ancestor; IEA electronic annotation; ISO sequence orthology

Genes annotated directly (8):
- vma1 (V-type ATPase V1 domain-containing subunit A): part of, IBA; ISO PMID:14735354
- vma10 (V-type ATPase V1 domain subunit G): part of, IBA
- vma13 (V-type ATPase V1 subunit H): part of, IEA; IBA
- vma2 (H(+)-transporting V1 sector ATPase subunit B): part of, IBA
- vma4 (V-type ATPase V1 subunit E): part of, ISO; IBA
- vma5 (V-type ATPase V1 subunit C): part of, IBA
- vma7 (V-type ATPase V1 subunit F): part of, ISO
- vma8 (V-type ATPase V1 subunit D): part of, ISO
